SNU-C1
Homo sapiens, Harmonizome dataset COSMIC Cell Line Gene Mutation Profiles

disease: adenocarcinoma colon primary) (Cell Line Ontology, CLO_0009103)

Set type: cell line
Association: gene-cell line associations by mutation of gene in cell line
Measurement: gene mutation by data aggregation

Genes (730):
AAAS, AAK1, ABCA13, ABCA4, ABCB4, ABCC11, ABTB1, ACACB, ACAT2, ACBD3, ACIN1, ACOT11, ACSL5, ACSL6, ACSS2, ACTL9, ADAM22, ADAMTS20, ADAMTS7, ADAMTS9, ADAMTSL4, ADCY1, ADGRA2, ADGRB3, ADGRE1,
ADGRG4, ADGRG7, ADRA1A, AGAP7P, AGMO, AGPS, AGR3, AHCYL1, AHNAK, AHNAK2, ALK, ALX1, AMY2B, ANK3, ANKH, ANKRD13D, ANKRD20A3P, ANKRD20A4P, ANO4, AP1G2, APH1A, ARFGEF3, ARHGDIB, ARHGEF33, ARID3B,
ARMC3, ARVCF, ASL, ASTN1, ATAD2B, ATF4, ATG16L2, ATG4D, ATP2B4, ATP8A1, ATPSCKMT, ATXN7L2, AXIN2, BAG6, BAIAP2L2, BAZ2B, BBS1, BCAN, BCL2L15, BEND2, BMP15, BRF1, BRIP1, C2CD3, C7,
CABYR, CACNA1I, CACNB4, CADM1, CADM3, CALD1, CAND2, CAPSL, CASD1, CASP8AP2, CATSPERT, CAV1, CCDC122, CCDC141, CCDC158, CCDC39, CCDC40, CCDC57, CCDC80, CCNL2, CCNT2, CD36, CD3G, CD40LG, CD44,
CD48, CD5, CDK11B, CEACAM1, CEACAM5, CELA2B, CELA3B, CELSR2, CENPC, CEP350, CEP95, CES1, CFAP100, CFAP97, CHPF, CLCA2, CLDN10, CLPX, CLTC, CMTR2, CNDP1, CNTN6, CNTNAP2, COL12A1, COL6A3,
COQ6, CPNE4, CPPED1, CREB3L3, CRNN, CROCC, CRTAC1, CRYBA4, CSE1L, CSF2RB, CSGALNACT1, CSH2, CSMD3, CSNK1A1L, CSTF3, CYP1A1, CYP21A2, CYP2A7P1, CYP2C9, CYP2F1, DAB2, DAGLA, DAZAP1, DCAF12, DCDC1,
DCTN1, DDHD2, DDX55, DDX60L, DEAF1, DECR1, DEFB132, DENND3, DENND5B, DGAT2L6, DIP2B, DIS3, DKK1, DNAH3, DNAH6, DNAH8, DNAH9, DNAJB4, DNAJC11, DNASE2, DNM1L, DOCK7, DOLPP1, DONSON, DSC3,
DSCAML1, DSG1, DST, ECD, EEF1A2, EFR3A, EIF4G2, EMC8, EML2, ENPP5, ENTPD4, EP300, EP400, EPHA1, EPHA2, EPHA4, EPHA6, EPHB1, ERBB4, ERICH6, ETV6, EVC2, EVPL, EXD1, EXPH5,
EYS, FAM161A, FAM171B, FAM182B, FAM47A, FANCL, FANK1, FAT3, FBXO15, FCRL2, FGD2, FGD5, FHAD1, FHDC1, FHOD1, FIG4, FLT1, FMO5, FREM2, FRMD4A, FRRS1, FRYL, FSTL5, FTSJ3, FUT6,
FUT9, FXN, FYN, G6PC1, GATA1, GBA1LP, GGA3, GH1, GLUD2, GNAO1, GNE, GP2, GP6, GPLD1, GPRASP3, GPRC6A, GPRIN1, GPSM2, GRIK1, GRIN2A, GRIP1, GSDMA, GSPT1, GTF2E1, GUCY1A1,
GYPB, H1-1, H1-6, HBA1, HELB, HELZ, HELZ2, HERC2, HHAT, HLA-C, HMGN3, HNRNPDL, HNRNPUL2, HOXD11, HSD17B4, HTR3A, HTT, HYDIN, IDO2, IFT172, IFT56, IFT70B, IFT81, IGF2BP1, IGF2BP3,
IGSF5, IL15RA, IL17A, IL17RC, ILDR2, ILK, INPP4B, INTS2, INTS6L, IRS1, IRX1, IRX3, ITGAX, ITGB4, ITGB8, ITPKB, ITPR1, ITPR3, IZUMO4, JADE1, JAKMIP3, JPH2, KALRN, KAT2B, KAT6A,
KBTBD12, KCNC2, KCNS2, KDM6A, KIAA0319L, KIAA0825, KIAA1549, KIAA1671, KIAA1755, KIF26B, KIF4B, KIF6, KIR3DL1, KIR3DL2, KMT2C, KMT2D, KMT2E, KNG1, KRT28, KRT4, KRTAP10-2, KRTAP10-6, KRTAP10-9, KRTAP13-1, KRTAP13-2,
KSR2, LAMA1, LAMA2, LARS2, LEF1, LENG8, LGR5, LHB, LIG4, LIN54, LIX1, LMTK2, LRGUK, LRP1B, LRRC55, LRRFIP2, LYN, MACF1, MAD2L1, MAEA, MAGI2, MAP1A, MAP1B, MAP2K1, MAP3K19,
MAP3K6, MAP4K4, MAP4K5, MATN2, MCTP1, MDN1, MEGF10, MEGF6, MELTF, METTL1, MFSD6, MIA2, MIGA2, MINAR1, MINDY4, MLC1, MLPH, MOCS3, MON2, MORC4, MPP1, MROH1, MRPL24, MRPS30, MRTFB,
MS4A2, MSH4, MSRB3, MTA3, MTBP, MTM1, MTMR11, MTMR4, MTTP, MTUS2, MUC16, MUC4, MUC6, MVP, MYH1, MYH9, MYO15A, MYO1C, MYO3B, MYO5C, MYO9B, MYOF, N4BP2L2, NAB1, NACA,
NACAD, NBN, NBPF10, NCOA3, NDRG1, NEB, NELFB, NELL1, NEURL4, NGRN, NKTR, NME8, NOSIP, NOTCH4, NPAT, NPY4R, NR2C1, NR6A1, NSD3, NTM, NUP42, NUTM2B, NWD2, OBSCN, ODAD4,
OLFML1, OR10A6, OR10G2, OR10H2, OR2A2, OR2B3, OR4C3, OR4F6, OR4X2, OR51B2, OR51L1, OR5B17, OR5B2, OR5B21, OR5L2, OR7G3, OR8B12, OR8H2, OSBPL9, OTOG, OTUD7A, PACRG, PALB2, PAMR1, PATJ,
PCDH15, PCDHAC2, PCDHB11, PCDHB12, PCDHB15, PCDHB4, PCDHB6, PCDHB7, PCDHB8, PCDHGA3, PCDHGA5, PCDHGB4, PCLO, PCTP, PDE11A, PDE6B, PDK1, PDLIM2, PDXDC2P-NPIPB14P, PFKM, PHF14, PHGDH, PHYHD1, PIP5K1C, PITPNM3,
PKD1L1, PKHD1, PLA2G15, PLA2G2F, PLA2G4E, PLAAT1, PLAAT5, PLEC, PLEKHM3, PML, PNLDC1, PNPLA7, POLE, POLR2J2, POSTN, POTEA, PPFIBP1, PPP2R5C, PPP6R2, PRAG1, PREP, PRR14L, PSAPL1, PSMB2, PTGIR,
PTPN12, PTPRC, PTPRN, PUDP, PUS7, PWWP2A, PXDN, QARS, QRICH2, RALGAPB, RASA3, RASSF4, RBM26, RECQL, RELN, RHCE, RHOBTB3, RHOQ, RIC1, RICTOR, RIPK3, RIPK4, RIPOR2, RNF13, RNF146,
RNF19A, RNF20, RNFT2, ROBO4, ROS1, RPAIN, RPLP0, RRP1, RSPH4A, RUNX1T1, RYR2, SACS, SALL1, SALL2, SAMD9L, SARAF, SASH3, SBK1, SCAF4, SCAF8, SCAPER, SCFD2, SCGB1D2, SCN4A, SCOC,
SCUBE1, SDK2, SEC14L6, SEMA3E, SENP1, SERAC1, SETD4, SFMBT2, SGSM3, SH3BGR, SH3RF3, SHF, SIAH3, SIGLEC1, SIN3A, SIPA1L1, SKP1, SLC12A6, SLC14A1, SLC16A13, SLC16A3, SLC16A5, SLC22A1, SLC22A2, SLC24A3,
SLC25A2, SLC25A34, SLC26A1, SLC27A1, SLC27A6, SLC2A1, SLC32A1, SLC37A3, SLC5A7, SLC6A9, SLF1, SLF2, SLITRK1, SLITRK5, SLTM, SLX4, SMARCA2, SMC4, SMR3B, SMYD2, SNRPN, SOS1, SP4, SP7, SPATC1,
SPEG, SPINK5, SPP1, SRL, SRRM2, SRRM4, SRSF11, SSRP1, ST13, ST3GAL3, ST7, STARD9, STEAP2, STK4, STXBP4, SV2B, SYCP1, SYNE1, SYNPO, SYT3, SYT9, TAF1A, TAF2, TAF5L, TANC2,
TAS2R5, TBC1D10B, TBC1D17, TBX18, TECPR1, TECR, TEKT4, TELO2, TENM2, TES, TFDP2, TG, TGIF1, TGS1, THBS1, THSD7A, TMEFF2, TMEM156, TMEM198, TMEM214, TMPRSS7, TNFSF13B, TNS4, TOGARAM2, TP53,
TP53I11, TPTE, TRAPPC12, TRERF1, TRIM55, TRMT44, TRPV1, TSC2, TSGA10, TSPAN11, TTK, TTLL13, TTN, TYK2, UBAC1, UBL3, UGT2B15, UGT3A2, ULK2, UMOD, UNC5CL, UNC5D, URB1, USH2A, USP24,
USP35, USP49, UTP4, VAMP1, VIP, VIRMA, VPS18, VSX1, WDR13, WDR33, WDR49, WDR59, WDR73, WIPF1, WNK3, WWC2, WWC3, WWOX, WWTR1, XDH, XPR1, ZC3H12D, ZEB2, ZFC3H1, ZFHX4,
ZFPL1, ZFYVE26, ZFYVE9, ZIK1, ZMYM4, ZMYM5, ZNF106, ZNF14, ZNF181, ZNF189, ZNF223, ZNF257, ZNF284, ZNF329, ZNF423, ZNF433, ZNF474, ZNF486, ZNF496, ZNF573, ZNF607, ZNF611, ZNF624, ZNF639, ZNF687,
ZNF70, ZNF780B, ZNF800, ZNF813, ZNF85
